Organism: Homo sapiens
Source: Harmonizome dataset Reactome Pathways 2024
Set type: pathway
Association: protein-pathway associations from curated pathways
Measurement: association by literature curation

Genes (42):
AARS2 EPRS1 YARS1 MARS1 FARSA VARS1 FARSB SARS1 LARS2 MARS2 DARS1 PARS2 CARS1 HARS2 TARS1 TARS2 IARS1 AIMP1 AARS1 HARS1 PPA2 WARS1 RARS2 IARS2 RARS1
SARS2 NARS1 DARS2 EEF1E1 VARS2 QARS1 NARS2 YARS2 AIMP2 GARS1 WARS2 EARS2 KARS1 PPA1 LARS1 FARS2 CARS2

Gene set: tRNA Aminoacylation
The chemical reactions and pathways by which the various amino acids become bonded to their corresponding tRNAs. The most common route for synthesis of aminoacyl tRNA is by the formation of an ester bond between the 3'-hydroxyl group of the most 3' adenosine of the tRNA, usually catalyzed by the cognate aminoacyl-tRNA ligase. A given aminoacyl-tRNA ligase aminoacylates all species of an isoaccepting group of tRNA molecules. (Gene Ontology, GO_0043039)
Link: https://reactome.org/PathwayBrowser/#/R-HSA-379724
